Organism: Schizosaccharomyces pombe
Source: Gene Ontology annotations
Aspect: molecular function
Evidence codes: IDA direct assay; IEA electronic annotation

Genes annotated directly (1):
- tpx1 (thioredoxin peroxidase Tpx1): enables, IDA PMID:17409354; IEA

Further genes annotated to more specific terms (4):
- bcp1 (thioredoxin peroxidase)
- but1 (thioredoxin family protein But1)
- gpx1 (H2O2 scavenger glutathione peroxidase Gpx1)
- pmp20 (thioredoxin-related chaperone Pmp20)

GO term: peroxiredoxin activity
Catalysis of the reaction: [protein]-dithol + ROOH = [protein]-disulfide + H2O + ROH.
Identifier: GO:0051920
Synonyms: PRDX activity; Prx activity
Parent terms: is a peroxidase activity
Child terms with annotated genes: thioredoxin-dependent peroxiredoxin activity (5)
